Organism: Arabidopsis thaliana
Source: AGRIS AtRegNet (part 3 of 3)

DAP-seq targets, PMID 27203113, continued:
AT1G12845, CPK31, ECA2, CSN5A, AT5G23100, AT1G67340, AT1G64405, ERD5, AT3G33157, MAP70-2, RHA2A, PAP25, AT4G04480, AT2G33890, AT3G22180, AT4G37895, AT3G58080, AT1G22250, AT3G49725, AT5G02690, AT2G32020, GRF2, AT5G39600, AT3G02840, AT5G42210,
RMI1, AT4G28740, PAP24, AT1G21960, AT1G52390, CNGC3, AT3G43970, GPAT5, AT3G12470, FLS5, AT3G21530, AT5G25300, AT2G44578, LBD7, AT3G49550, AT4G10700, MRH2, IPT8, VPS35A, DOF2.4, AT5G11310, PEP, AT4G02655, AT3G13435, AT4G35080,
MMH-1, APX5, EXPB1, AT4G12490, AT4G17505, AT3G09080, AT2G41830, PGAZAT, AT2G41870, AT5G53500, AT1G70220, AT3G53360, TIFY7, AT5G57400, AT1G04880, SKOR, PME44, MYB30, JOSL, AT2G43310, FBA5, SOS5, TAS3, IDD1, GLC,
AT5G45880, AT2G24810, AT3G58330, AT5G50860, AT3G09505, AT3G31440, AT3G62260, AT1G18060, AT1G77682, AT2G32760, AT3G10090, Lhca5, AT5G64640, NCED3, CWINV5, NPY2, PBS2, AT3G55700, AT5G27530, AT4G03405, AT2G44130, AT2G05790, AT3G59470, AT5G18450, AT1G28815,
EXPB2, AT2G23680, AT3G54940, AT1G30750, AT1G78450, FAR5, AT3G02650, AT2G32750, AT2G31730, AT1G74940, ACR3, AT4G19980, Iqd4, AT5G44572, AT2G13430, SYP132, EXO70H7, AT5G14020, AT3G27950, AT1G72480, AT5G62580, LAC10, AT4G26490, AT5G41109, MYA1,
DCL1, AT5G65370, AT5G44050, AT5G46900, MEF7, NIK3, B70, AT1G59660, AT1G13650, PHT4;1, FRS7, RALFL7, AT5G52690, AT3G29431, RAP2.9, ADF1, AT3G22968, AT5G41612, LIF2, AT2G23200, DAR4, AT4G11610, SEP1, AT5G01750, AT4G01575,
AT4G17085, AT2G30230, AT1G13605, AT3G10180, AT3G01790, UGT84A3, AT1G74460, AT5G66260, AT1G05120, REV, AT1G35186, LEW3, AT3G18560, AT1G76000, AT2G35850, AT1G56150, AT5G64010, AT1G20110, AT1G29080, AT3G04903, LYM3, PMP22, CRK25, HTR11, AT5G44490,
AT1G48430, AT4G19970, MRD1, MAKR3, AT3G18020, AT3G43431, AT1G13810, RGP1, AT5G46417, AT1G68940, AT3G54980, CYP77A9, AT5G09290, AT4G33145, AT5G32450, CRLK1, CSLA14, AT2G36550, WOX11, AT3G08930, AT3G53890, QWRF4, GAE6, AT2G30362, AT3G09060,
MIR396b, AT5G02590, AT3G03930, AT5G40460, AT5G24170, AT5G25590, bZIP2, EDA32, MLP328, AT3G27410, EXPB3, AT1G25422, TOPP7, AT2G20060, AT4G35240, IPT7, AT2G33090, AT1G61960, AT3G07760, AT1G53550, AT2G20562, AT5G35413, MIR170, AT2G23673, AT2G27590,
SWEET7, AFR, BGAL3, AT1G56700, TET8, AT5G28675, ABIL1, AT2G38100, AT1G05790, AT5G11980, AT5G01075, AT2G25270, AT3G13820, EXPA15, MAF3, PFN2, PTR1, SSL1, AT1G04425, ALPHA DOX2, AT3G24070, KOR2, AT5G41950, AT1G35830, AtMYB103,
AT4G16140, RAPTOR1, PAS1, emb2458, GRF7, BPEp, NEK5, REP, PMSR1, RALFL27, SVL2, AT3G59860, AT4G29700, QUL1, AT2G34340, AT1G11340, AT2G01330, AT2G32210, AT1G63300, AT5G09795, AT2G24696, AT3G17230, SNOR108, AT4G19370, AT5G15420,
ADT5, AT1G23110, AT1G77340, AHG11, AT5G45360, AT3G06130, PAG1, AT1G19380, AT2G29610, RKL1, AT1G33250, AT1G13350, AT4G31350, AT3G02250, AT2G34670, APG2, AT5G18360, AT3G62630, NRPA2, AT4G03965, AT1G31310, ZF2, WAKL6, AT4G20320, AT1G64140,
AT1G48250, SNOR105, HEN4, AT1G67635, MYB86, RBP47B, AT2G33830, AT5G59760, POLGAMMA2, AT4G40050, AT3G56130, LST8-1, AT5G12880, AT2G22426, ADT4, AT5G41890, AT4G17612, SOL1, AT2G30100, AT1G77890, SBT4.12, TET9, AT4G27870, AT5G56770, AT3G24490,
UGE5, AT1G77885, AT1G22700, AMY2, RTFL22, AT3G05936, AT1G66130, AT5G08600, EXL3, AT4G39160, AT2G13130, BLH1, PSF2, AT3G07270, APA1, CSLC5, AT2G14760, AT1G30190, AT5G24250, CYP71, scpl48, AT1G04330, CYP76C7, MIR168b, LSH7,
AT1G15640, ZTL, AT3G63320, AT1G06240, VIM2, MED9, ABCI10, AT4G10580, AT4G15061, AT5G22580, ETG1, AT5G65400, ATCSLB05, ACR7, AT5G39532, HVA22E, AT5G35050, ARP4A, AT3G43832, FUS3, CTC1, AT4G01870, GRX4, AT4G36500, AT1G77746,
ATK2, AT5G59395, AT4G33840, AT5G25020, ABCG30, AT4G01290, AT2G13960, AT4G15450, AT5G34831, MIR403, AT1G72270, AT3G46310, AT1G28630, AT2G22600, MIR319a, AT4G23730, AT1G68570, FP3, AT4G20080, AT4G04601, SNRK2.5, AT1G78250, DAR2, GRIK1, PDF2.5,
MYB34, GGP3, TCP17, AT3G21620, DGL, AT4G32800, OPT6, GSO1, AT2G44240, AT4G11810, NUDX27, YUC5, AT2G14980, KNAT7, AT5G41710, ALA3, AT5G65620, AT3G08490, TGA6, PSAE-2, AT3G22970, AT4G09580, AT1G74640, AAE14, AT1G24485,
GATL6, AT3G24480, AT1G42390, AT5G63180, AT3G46850, AT1G52270, AT4G05150, AT5G37840, RPA, AT3G30250, AT4G10420, RBCS2B, AT1G04800, AT1G70985, AT4G25030, AT4G20310, PARVUS, CYCD4;1, TDR1, AT5G19060, CYCB2;4, AT2G40480, AT3G28220, AT4G37420, ADPG1,
AT5G51910, AT5G12070, SEN1, AT1G51120, YLS5, AT3G29070, MYB3, NADK2, AT5G65687, AT3G53950, AT3G07010, AT2G14950, AT2G39400, AT5G57330, AT2G17110, AT4G07408, AT4G29030, HDG1, AT5G38240, RLP44, AT3G47630, AT1G79570, B ALPHA, AT2G22160, CRCK2,
AT5G47690, DUF9, AT1G04770, ABCB5, AT3G28900, AT1G30820, AT5G28400, AT5G42655, TI2, GSTU3, AT4G30240, AT3G45220, AT3G08980, AT5G26610, RSL4, NRPD1A, AT5G26290, AT3G52030, MIR160c, AT1G67120, HB4, AT3G12840, AT1G56720, AT3G47240, PUM3,
AT1G70570, AT1G20880, AT5G14890, RP1, AT3G27570, AT2G01680, AT5G08430, AT1G30845, FMO GS-OX4, AT4G11350, AT1G11170, ST2A, IAA19, AT1G75600, CNX5, AT5G53770, AT5G17500, ST4C, AT3G60050, AT1G50760, AT5G57655, AT5G12420, AT3G02125, AT4G13040, TCP14,
UGT72E2, AT3G10210, AT1G76010, AGC1.5, AT1G31983, AT5G24210, AT2G38740, AT3G46720, ABCG12, AT1G62310, AT5G17650, CYP94D1, SDD1, AT2G38500, AT4G03827, AT1G58242, AT5G11820, AT5G14840, AT1G03010, CLA1, AT2G02700, AT5G07770, AT3G32465, AT5G54045, AT1G30860,
AT1G65385, AHG1, AT2G25780, AT3G30411, PATL1, ZFP4, AT1G64710, D-CDES, AT4G35295, AT3G47200, GATA7, AT4G18060, AT5G40640, AT5G45190, AT1G58643, AT2G11190, AT3G46270, AT3G32910, AT4G21323, AT4G13450, AT1G06148, AT2G39630, AT1G68400, AT5G28310, PYD4,
WRKY17, AT1G73390, AT5G40690, AT2G40720, BLH8, AT3G50150, AT5G39493, AT2G11220, AT5G62130, AT1G26470, AT2G35744, NHL2, AT1G28240, CYP78A7, AT5G64380, AT2G25770, WEB1, AT4G37220, BGAL12, GSTU26, AT5G42690, CLE42, KOM, AT4G40085, SPL9,
AT1G10380, TPPF, ARR4, AT5G46115, AT1G22870, MUB6, TBL18, HMA4, CID4, AT1G44150, AT1G49000, scpl25, SLP2, GPAT6, TUB6, AT2G15630, AT3G20280, MMD1, AT3G42660, BFT, ANAC026, TAF4B, AT2G18735, RHC1A, CXE20,
AT5G23212, AT3G27095, AT4G24600, PHT1;4, AT1G75590, BZIP61, OEP80, AT3G45120, TRFL2, AT1G35420, AT5G45720, AT2G16630, EMB2768, RGXT3, AGO4, AT3G06778, ALMT9, AT4G11642, AT3G09405, AT1G51430, PAP28, AT5G35912, AT2G22320, AT5G25451, AT1G28304,
AT3G45680, IQD22, VAT1, AT1G31050, EMB2024, LOX2, BBX27, FDM4, AT5G63941, AT4G22320, AT4G13400, CRK12, AT3G61690, CPK2, AT1G11145, AT2G14520, AT1G53163, AT5G59360, AT1G76550, AT5G44920, AT4G21902, AT5G48020, AT5G17100, AT3G46110, AT5G53110,
AT1G21722, AT3G21040, CYP71B6, AT5G26300, AT3G11760, GSL12, AT3G13650, AT1G07190, RD28, AT5G22340, AT5G26233, AT1G65750, AT4G39150, DER1, AT5G04970, AUR3, NET1C, AGL102, AT1G35640, AT4G03450, AT1G76670, AT5G38910, FADA, HINT 2, AE7,
AT4G08850, UCN, AT1G47780, AT5G01380, TUB8, GPX6, AT2G46600, AT5G45670, TRM10, AT3G46206, EXPA17, AT5G11600, ATRAD17, AT1G44970, AT3G57320, ABCC14, AT5G37710, AT3G12860, AT2G46140, TYRDC, CP1, AT1G33930, AT5G01320, AT4G36530, BRI1,
AT1G62780, AT5G28280, AT2G40660, AT2G03430, AAC1, emb1273, AT2G47530, KDR, AT4G37608, PDIL2-3, PEP7, SHL1, PHYLLO, AT3G50040, AT3G11880, AT3G08030, AT1G80530, PCN, AT3G48515, AT4G37250, LTP6, AT2G14290, AT2G28580, AT3G17080, AT3G43870,
DAN1, AT5G13240, AT1G46192, TGA7, SKU5, AT2G22380, AT4G21770, AT5G52580, AT1G08270, AT5G46940, ARL2, ATCHR12, GONST4, AT1G64255, MSS3, AT1G11740, AT1G20550, CNGC4, ZPR2, AT1G34042, AT3G48120, LSH6, AT3G28540, AT1G68110, AT5G16740,
OHP2, AT1G02110, EXPA18, MPK19, AT3G50695, SAUR9, BKI1, AT3G28040, DFB, FRS8, AT3G62570, CZF1, AT2G01610, NAS2, AT1G34580, JAZ3, AT1G30690, AT2G47790, AT1G31319, PTM, AT1G11710, AT2G20170, AT3G45710, AT1G32910, AT3G62850,
AT3G31068, AT5G12350, PI4K GAMMA 7, AT3G22560, AT2G07530, NF-YC4, AT2G27180, AT5G45840, AT5G27290, AT5G48655, UNE9, MHK, AT1G78420, AT4G15740, AT1G04560, AT5G16720, UPS1, XLG3, AT5G63350, AT5G41460, AT4G36970, AT5G26840, NdhN, RECQSIM, NPC6,
SUC1, AT1G27750, PAP3, CUL3B, AT4G03800, ABCG14, AT2G11610, PEPR1, ATN, ARF10, AT1G52110, AT5G65170, AT2G48130, AT1G77420, HA11, WAKL2, NF-YC9, AT5G11340, AT1G46048, AT3G07440, AT3G17715, AT4G21360, LFR, AT5G56747, AT1G02813,
AT3G48650, AT3G19615, FBS4, AT4G09060, AT3G32035, AT2G36500, AT4G40042, AT3G26610, TOC75-I, EDS5, AT5G48360, AT5G41730, ACL, AT2G02061, AT4G37900, AT4G05136, BHLH100, AT3G44700, BTI2, SAUR15, AT4G01935, AT1G19835, HVA22G, AT3G43955, MYB3R-3,
CRK32, AT4G09040, RPL9, ABCC10, AT4G33420, MIPS2, SCRL20, CYP96A12, NAC047, eIFiso4G1, AT5G64401, AT3G46658, AT4G38070, PSRP6, AT5G53720, AT2G14110, AT1G75388, AT3G51400, TCX2, AT4G08020, AT3G57720, PRR5, AT1G30090, DPB, CYCA1;2,
TET17, AT1G03720, AT5G35690, AT3G11591, pde194, AT4G08028, AT5G27770, scpl38, AT5G34930, AT1G11060, PHR1, AT4G34770, AT3G46220, AT2G43720, AT4G35110, AT2G34655, MCT1, AT5G42220, MEF9, NAC100, AT1G22882, QWRF7, AT2G15695, AT4G29690, AT2G33390,
RPN10, PDX1.1, NRPB1, AT2G10975, AT1G60130, TWD1, AT5G19172, SVB, AT2G14206, KCO2, LAC5, AT1G25240, AT1G16020, AT4G13495, JAZ5, AT5G58680, AT1G04910, AT2G17033, AT1G20823, CIPK4, SCL3, LBD38, AT5G50290, AT5G43710, AT5G04860,
AT1G02710, AT1G74680, AT1G01130, ACS6, AT5G60430, AT1G33680, GATA16, ROT4, AT3G21400, AT2G42330, AT1G10890, AT2G21560, AT2G18860, AT3G05390, AT1G72070, AT4G26580, AT3G44330, AT3G59070, AT1G19900, AT5G64130, AT1G29240, AT1G55200, NF-YC8, AT5G19165, DUF 10,
AT1G54050, AT3G23750, AT3G52980, AT1G32780, ARI3, HT1, AT5G17460, PPDK, UCNL, AT1G78500, NAGK, AT4G22760, LUP5, AT5G60966, AT5G59070, GAMMA CA3, AT1G07550, AT1G23160, AT1G07520, UMAMIT12, ASHH3, AT2G05765, AT5G67200, AT2G31981, AT5G66960,
AT5G37290, RHA1, AT2G35345, AT3G01085, AT4G25170, DIS2, AT2G17525, AT5G26080, SUC2, AT3G25640, MBD4, AT2G44730, AT4G33120, AT2G01710, AT1G11265, KICP-02, SGP1, AT3G04750, WRKY49, UGT71B8, AT5G11620, AT1G67390, AT5G37380, AT3G51750, FAF3,
CPK5, NGA3, AT4G23680, AT1G02460, AT1G49640, AT1G31730, AT3G26747, AT3G50640, AT1G35900, VRN1, VSR1, AT1G67270, AT2G35840, LCR7, AT5G16700, AT2G03980, AT3G53990, PyrD, AT4G06579, FAD3, AT1G02810, AT1G47790, AT2G32785, AT4G15030, AT3G13228,
CRF9, AT4G29270, AT3G03610, AKN2, PSBR, BGAL5, AT3G31420, AT5G03610, TBL34, AT5G24600, AOS, AT5G49540, RPT1A, AT5G20860, AT3G49770, IQD13, SBT4.13, AT3G53630, AT3G23170, EMB3135, TCP3, HMT3, AT3G50010, AT1G76065, AT3G54790,
AT1G02470, AT5G10150, AHL18, AT4G22790, AT2G43260, AT5G24350, AT4G00342, WRKY28, HIPP20, MCM9, AT3G49142, AHL19, LARP6a, AT1G71000, AT3G27321, AT1G11220, AT5G02420, AT3G54200, AT3G27150, AT5G64190, LAC13, CYP77B1, AT3G23080, AT5G66005, AT2G05920,
AT2G07811, SUE4, AT2G17710, MTM1, AT3G19370, AT1G58070, AT2G17630, AGL79, AT3G25182, AT2G40095, AT3G45110, PLP4, PUB24, AT4G14300, ABCI15, YSL4, AT1G48640, AT3G16680, AT2G11462, AT3G49668, AT1G13670, AT1G05280, AT5G45275, AT1G04140, AT3G05230,
ATE2, AT2G03500, AT3G23420, AT3G13990, CLPB3, AT3G30813, AT3G31422, AT4G37880, AT1G64050, AT4G06613, AT4G15765, AT2G45840, ANN6, AT3G29185, AT1G12390, AT5G41170, PFA-DSP1, AT5G17360, AT3G10350, NIMIN-2, AT1G11010, scpl30, AT2G02720, TBL1, VFB1,
MSRB7, DOG1, AT5G40250, AT3G16280, SLOMO, VIM3, RIC6, SQP1, AT1G49500, AT2G31751, AtIPCS2, AT5G61260, ERL1, MIZ1, AT4G28652, AT5G11850, TIR, AT1G51172, AT1G61890, AT3G01961, AT2G41233, AT4G38300, UMAMIT7, AT3G12460, AT1G06560,
REV3, AT5G12950, AT2G30940, AT1G51350, AT1G64610, EIF4B2, PRXCB, STZ, SDG21, AT1G54870, UGT75B1, IGMT5, TCTP, SYP125, AT5G63190, AT4G05430, AT1G74630, AT1G20800, PP2A-2, RL5, AT3G46450, ABCI13, AT3G06545, AT1G58460, AT5G27700,
CPL3, AT1G27890, AT1G77500, AT5G35339, IRX12, SYTD, AT5G50760, YUC8, PIP5K2, AT2G42980, AT2G31930, RAC2, STP12, CMPG2, AT3G28945, SAR1B, ETO1, AT1G29290, NRT1.8, AT1G51810, AAP5, AT1G21528, AT5G43190, AT3G07400, ORA59,
SRF4, AT4G37175, AT2G16365, AT5G63170, AT5G31821, AT1G62050, AT5G36226, AT1G42590, CER4, AT3G29789, HPT1, GSR2, FLA14, AT1G55770, ATCS, ABCB28, AT3G49650, AT4G31690, PPC4, AT1G05450, MIR846, FMO GS-OX3, RbcX1, AT1G43245, HB-3,
OFP7, PDF1.3, ARI1, AT1G64628, AT1G51210, AT5G17610, AT2G23500, AT2G44798, DMR6, AT3G61300, AT5G43020, DOX1, AT5G27330, EBF2, GPAT1, AT4G37170, IOS1, SUB1, AT1G75400, ATYKT62, ASL15, PIP1B, FLA15, AT1G04280, SKP2A,
CHUP1, HB-1, CBL3, AT3G28990, MAKR1, LCR62, LAC3, IRX15-L, CDG1, AT1G55450, KAC2, NFXL1, AT5MAT, TSB2, TOC34, AT5G01160, OMT1, AT5G24240, CRR42, HIS1-3, SUVR5, AT5G28894, OGG1, AT3G24460, AT5G66940,
AT3G51440, AT2G43140, PPC2, CHX24, HAI2, RID2, AT5G18920, AT2G41835, PAO5, AT2G47550, BRD4, AT5G61540, ATL4H, VAB1, AT3G47840, MYB70, AT1G73602, AT1G27180, EDS1, AT5G58340, AT4G18450, BRG3, AT3G51500, AT5G38270, ABCG40,
AT4G09690, PYL10, ZFP2, AT1G09980, AT3G24760, AT2G39280, AT5G59230, AT2G25312, AT2G45434, AT5G01710, AT1G68500, OBE1, AT1G06790, AAP7, MIR866, BR6OX1, AT5G60530, ACA10, AT2G45403, AT3G49630, AT1G05340, AT3G50505, NAD-ME1, AT5G42510, ALN,
WAKL3, AT1G32650, AT3G29260, CSLE1, NRT2.7, AT3G05400, AT1G02590, AT3G47000, AT1G79470, AT3G53980, BEN1, NPC5, AT1G15740, XID, AT3G42472, cpHsc70-2, AT5G01365, AT1G33090, AT3G53380, AT4G03720, IVD, SC3, AT5G14690, ARA-2, AT2G45610,
ROPGEF13, AT3G07950, TTN5, LIP1, CIPK22, AT4G11300, AT1G20816, AT1G47389, AT3G27450, AT1G52700, AT5G54067, AT1G12340, AT1G72620, AT2G30680, AT5G28050, AT1G62880, AT3G01760, AT3G27700, AT2G22660, AT4G36790, AT1G06470, AT5G27650, AT3G49640, AT5G18500, AT2G45161,
AT5G65900, MIPS3, AT3G19440, AT1G61840, AT3G59455, AT5G03580, ZIP6, AT1G21930, AT4G15040, AT3G27040, AT1G68200, AT1G05370, AT5G47229, AT1G64010, AT5G40470, LCR48, MSH7, AT5G59080, AT5G61345, AGD6, AT1G56120, AT1G05835, AT3G62780, AT5G36210, CPI1,
HGPT, AT5G08440, SR45a, AT5G06980, ENODL15, AT5G57340, POP1, AT1G05320, AT4G28670, AT1G75360, ASP5, AT2G36720, RDR1, TT10, AT3G48450, KCS8, AT3G22910, AT2G31590, DEG1, AT1G01115, AT1G17150, FLP, AT1G69980, AT5G10020, LOG6,
AT1G19376, AT2G03958, AT2G19802, AT2G12680, AT5G44590, FZL, AT1G22160, SOS3, AT1G44542, ROT3, AT4G16580, AT4G20790, RABH1a, AT4G25635, AT5G07490, AT1G80440, AT2G37130, AT1G61353, AT4G32480, AT5G65676, NRT1.6, HK2, AT1G76878, AT2G39670, COX6B,
AT1G11940, IQD3, AT4G27652, AT1G66930, AT1G35110, ACS5, AT3G42980, ENODL1, AT4G04392, AT3G59210, AT4G00413, AT3G60961, WRKY23, TBL41, AT3G24600, AT2G14600, AT3G32047, COR15B, AT2G26130, AT3G04640, AT3G57680, AT1G63310, AT3G02200, SRC2, AT4G33780,
ESE3, EXO70D3, AT4G28690, AT1G56270, AT3G20590, AT2G41670, AT2G10950, AT1G60760, CSLA07, AT1G74240, AT3G12910, AT2G32870, PGRL1B, AT2G02400, AT5G16160, OXP1, AT5G37590, MYB57, AT1G33290, AT3G44190, AT5G12470, AGL65, GolS4, AT2G04170, RER1B,
ATL2, AT3G50120, AT5G40960, emb1507, AT2G46550, AT2G04570, MBP2, AT1G61590, TPPH, MFP2, GTR2, AT4G11930, IAA33, AT5G49860, AT4G23350, EDA18, AT3G58770, AT3G20898, KCS18, AT2G22200, AT5G26280, AT1G44382, AT2G31810, AT1G46984, DRP5A,
NAC102, AT5G28170, PHS1, FLS6, AT2G34190, MYBR1, ABI3, MUS81, MAPKKK14, TAF14, AT1G20670, CID9, AT1G35190, G18F, AT3G60980, AT3G22010, AT2G17960, AT4G09670, HMGB1, AT1G66800, LCR49, ATRER1C1, CHX19, PLAT3, LOG3,
AT1G43020, AT1G75490, GRL, RABA1e, PFD1, MAF1, AT1G28390, AT2G26865, AT1G43320, AT5G36240, AUX1, AT2G29970, AT1G56670, PSAE-1, AT5G21940, AIR9, AT4G14090, OBF5, AT2G26800, MUR1, CYP94C1, AT5G38975, AT2G24470, AT5G01230, AT4G18690,
AGP7, AT3G16230, SIB2, AT5G53740, AT2G30310, AT1G44890, WRKY48, AT1G52660, GSK1, CYP705A24, VPS24.2, AT3G20155, HO2, LHCB2.1, SARK, AT1G27070, AT2G22960, AT2G32790, SLK2, VPS25, AT5G46595, AT3G28918, PAP9, AT1G23240, ATM,
MUB4, AT1G29980, LOH2, AT1G29640, iqd2, AT3G59270, CYP79A3P, LCR36, AT5G52070, AT4G11550, AT5G25757, AT2G37990, AT1G04840, AT1G63820, AT4G22235, TPX2, AT5G54580, HSF3, AAT1, DGL1, AT1G02030, AT5G48350, PDF1.2, MYB43, AT5G42770,
AT3G45700, AT1G33785, JP630, AT1G53350, MK, AT4G15270, LBD18, AT4G38670, AT3G26922, AOC1, Phox2, RING, YAO, AT2G27200, AT1G76970, AT2G33160, OPR3, AT2G45860, AT3G05570, AT5G10770, AT3G51990, ABCB7, AT4G00560, AT2G23230, AT4G39970,
AT1G28190, AT2G18600, AT3G27630, AT5G25210, MYB111, TRM17, DIN10, AT1G21370, AT1G36210, FRO3, AT1G17230, AT5G49690, COAD, AT3G13310, AT4G23215, CIPK23, AT5G61970, AT1G31720, AT1G21738, AT5G63270, AT1G55760, AT3G51350, AAP4, ABCG13, AT2G18850,
AT5G25070, AT5G07322, LPPepsilon2, AT1G07020, AT2G36854, P1R1, AT3G04440, AT2G42290, PP2-A4, DAR7, AT4G18670, BGLU27, CYP71B33, AT3G27809, ECT7, AT3G10030, AT3G56720, AT4G11340, AT3G10185, RMA1, AT4G12280, AT5G26330, AT2G42320, TPR2, DWF4,
AT5G02180, AT3G51090, AT3G27520, AT2G36980, AT4G39520, ARP6, AT1G15530, AT2G25720, AT2G48090, HTA12, AT1G31485, AT5G41180, CLPX, AT1G11320, CLPP6, CLPP4, PAP16, UMAMIT45, FIO1, AT1G10650, AT1G03610, EME1B, AT2G01240, FTSH6, AT1G22350,
AT5G42310, AT3G10250, AT1G75580, NRPB3, AT4G01000, AT5G12280, AT1G11240, AT2G11135, BOR1, AT5G20790, AT5G42370, IPS1, AT1G53970, AT2G06480, AT1G28500, AT5G23903, AT1G52140, AT1G43610, AGAL1, AT5G27950, AT2G05700, AT5G42360, AT4G02090, AT2G36570, AT1G06590,
SAL1, AT3G61320, UAP56b, AT1G14570, AT1G16320, AT3G27880, ORP4A, AT2G22520, AT5G33402, AT4G01400, AT3G59923, AT5G23370, AT4G35430, AT4G03816, AT3G32036, AT1G15620, AT1G23880, STT3A, IAA15, BOP2, AT2G22080, NAC063, AT1G72820, AT1G30945, AT1G28135,
AT3G62330, AT5G03350, FKBP13, CYP71B24, GRF8, AT5G27760, AT1G75730, AT3G61820, AT3G27400, AT1G55530, AT2G31990, AT5G50060, RCE1, AT2G45040, AT2G29520, AT1G72540, AT4G06614, PR-1-LIKE, AT2G01973, NET1B, AT4G29590, AT1G47830, TIP1;3, AT4G12870, AT3G47030,
AT1G02550, AT1G02570, AT1G71690, AT3G46086, SIAR1, AT5G23027, AT1G30790, RD22, AT1G73490, AT5G65320, AT1G34405, AT4G25370, UMAMIT43-psi, AT3G61827, TINY2, AT1G63070, AT4G19270, AT1G26490, AT1G61105, AT3G50730, ACR12, TUB3, VAMP713, AT3G13670, AT5G49410,
AT5G51840, AT5G56100, CIPK17, AT5G64230, CLE26, AT3G47800, AT1G13730, PGDH, TES, RLP6, HCF208, PTAC16, OTP80, AFH1, EXPA21, AT4G00130, AT5G50460, GA20OX2, AT1G52960, RSH3, AT1G50920, AT1G77330, CAT2, AT4G00890, AT1G61850,
WPP2, AT5G57700, NAK, AT3G50300, AT3G13660, RLP57, AT2G40450, PIPK10, AT5G26286, HA8, PROPEP2, AT1G11990, AT1G59970, OFP13, BLH4, NAC065, LD, EMB2785, AT4G26730, AT5G53620, INT1, AT1G22960, ABCG25, RNS1, AT3G26510,
AT1G72141, AT1G71430, AT5G19640, GLP10, BGLU19, RALFL34, MIR162a, AT1G03520, XBAT34, MIS12, DCF, XIF, RGLG4, SUB, AT2G20110, RTFL21, AT2G35900, AT4G09760, TPS10, AT3G01830, LBD40, AT2G03960, ckl12, AT4G27250, AT4G35680,
AT4G23870, AT5G54148, HB40, AT5G35735, AT1G55410, BGLU45, AT1G75610, CYP78A9, WRKY41, AT1G72250, AT5G39220, AT4G15710, AT4G36370, ALDH11A3, AT2G42460, AT5G08270, OTP81, AGP20, WIP2, AT5G36903, PP2AA2, SRX, NAC042, AT3G23200, FdC1,
AT3G23350, AT2G04420, AT2G06822, SCAMP5, AT4G05230, AT1G51250, AT5G64450, PPC3, AT1G49560, RBL3, APY2, AT1G26761, GUN1, AT4G11860, AT4G24710, AT3G02120, ORC5, AT1G36795, AT2G37520, NAC045, AT1G79160, CUC2, MAPKKK20, PRORP2, AT3G18310,
AT1G45231, AT1G63040, ECIP1, UBC1, AT3G17350, SSP4, AT5G02330, CSLB06, AT5G60610, AT1G49850, PHT1;8, AT5G21535, PYD1, AT1G62370, AT1G51790, AT2G25185, AT5G50970, TET16, GLR2.4, AT2G30830, AT5G02570, AT2G33970, AT1G14270, AT5G45760, PUP14,
GALS2, AT3G07250, AT1G29530, AT4G23580, AT1G42650, AFB2, SUVH7, AT3G56880, AT1G35960, AAP2, FMO1, DPBF2, GSTU1, AT5G01200, AT5G35930, bHLH34, FKF1, AT1G31870, AT2G02780, RABB1a, AAO3, OFP11, AT5G16590, AT2G41600, PPC1,
COL4, MEE26, AT3G27540, MES10, XTH12, DAD1, HON4, CLV1, AGL33, AT5G14530, AT3G47890, SPL, AT3G53390, AT1G34545, CYCH;1, ERD2B, AT4G32950, HDS, CSLA02, BBC1, AT4G15720, AT3G01345, APTX, AT1G56210, EDA12,
AT5G56900, OCT6, TTG2, AP4.3A, AT5G23110, AT2G43250, AT5G43310, AT4G32930, AT1G66260, MLO6, EDA40, AT2G33140, AT4G32060, LSH10, LBD25, RNL, AT3G44280, AT1G09550, NDT2, LAS, AT1G30670, AT5G01940, EXPA12, AT4G04393, AT3G30160,
HA4, AT5G27020, ATBETAFRUCT4, AT4G22980, AT3G22800, AT4G04077, AT2G11440, AT4G18820, AT3G25720, AT2G18820, PDX2, AT5G35380, WRKY29, AT4G34290, AT2G28870, AT4G15610, AT1G75550, AT1G68568, EXP3, SNG1, AT5G28673, PTR5, AT1G03820, AT3G19630, AT1G17630,
MOS6, AT3G42910, AT1G53633, AT3G15290, AT5G28287, AT1G64600, AT3G31930, CARAB-AK-LYS, AT5G15140, FH3, AT2G24830, PER4, AT3G59680, AT1G74120, AT5G25200, PIP1A, AT1G33743, AT4G08410, CYP94B1, AT5G11650, PAP12, AT2G25130, PHP, BSU1, NDR1,
AT3G31365, AT5G39730, AT5G08720, AT4G23000, AT3G03350, AT1G67510, AT5G24890, AT3G55840, OPT4, AT3G59300, CIPK9, AT5G66710, SDG4, AT5G24080, AT5G37160, AT2G26370, WLIM2a, AAE15, AT2G24750, AT3G12410, AT2G04046, SUS5, AT2G36920, ATL5, ACLB-2,
AT2G18196, AT5G28910, CYP71B23, AT1G36640, PMR6, AT5G38212, AIP2, AT3G29773, AT5G04160, AT3G48240, AT5G35405, ROD1, AT5G06670, MYB33, AT1G63860, AT5G44350, AT5G67455, AT1G34097, AT5G19250, IP5PII, TRX5, WAVE5, AT2G30660, ERD2, AT2G24545,
AT1G23960, AT1G61260, AT5G34869, AT3G61260, AT3G58700, PRS, CM3, AT4G02030, AT5G23170, BZS1, AT5G64790, SHM1, AT3G43520, AT4G10845, UBP19, NAC3, AT1G14950, AT5G49220, AT5G07670, AT4G03420, AT2G45340, EIF2, AT3G48960, AT2G45412, AT1G52470,
AT3G05990, AT3G02890, SAB, FTM1, UBP4, BLH3, ABI1, OFP3, AT1G65130, AT5G66890, ATSUV3, SBT3.12, AT5G05130, AT1G53440, AT1G03230, AT2G32415, KNAT1, AT4G13760, ATE1, AT3G44326, GRF5, AT1G05615, LATE, LPA3, AT5G14720,
AT1G63590, AT5G28497, AT2G25730, AT3G28780, CEV1, AT3G24150, AT1G76230, CYP96A9, APX1, AT2G05801, AT5G18390, AT1G18050, AT2G31110, AT1G63420, AT1G19620, AT1G78550, EXO70H1, AT3G62520, AT3G43750, AT2G42300, AT1G50580, AT1G11110, AT5G46873, AT2G39240, IMPA-4,
AAP1, AT5G39430, AT4G32530, IQD18, AT1G70000, BTI3, NAC075, RIBA3, AT4G31110, AT5G65580, AT3G29805, AT4G02830, AT1G68945, GLK2, CYP86A2, ENT7, AT3G55390, AT1G32763, AT4G15830, NIP2, BGLU10, ABF3, MOT1, AT4G15140, AT5G31804,
FMO GS-OX1, TPS04, TKL, AT5G42840, AT1G67855, PHYB, AT3G48970, BT2, ABCG29, AT4G16610, GDU5, SCRL15, UMAMIT40, GLR2, AT5G45095, AT4G38940, AT5G35695, AT3G25030, AT4G17990, ty2, AT3G32029, LUL1, TOC75-IV, AT5G30584, ARG1,
AT1G56540, AT1G19690, AT1G76880, AT1G04230, AT3G18530, AT2G05830, AT1G54920, NTT, SPL14, AT1G05660, FRUCT5, NLM1, AT5G27460, AT1G25460, AT4G34380, AT4G39780, AT5G38040, AT2G28620, AT5G19590, AT5G27880, AT3G03620, AS2, AT2G44700, CKX2, AT4G27640,
AT5G36960, AT1G64210, AT3G08620, AT3G62000, EIF4E, AT1G28080, AT4G03113, BUD2, AT3G10950, TPR1, AT3G44955, AT5G07980, AT1G49750, AT1G29790, HMGB5, AT1G24320, AT5G09840, AT5G60310, eIF6B, AT1G63170, AT1G30475

Transcription factor: MYB73 (AT4G37260)
